Disease: cerebral infarction
Species: Mus musculus
Database: Rat Genome Database disease ontology annotations
Description: A cerebrovascular disease that is characterized by an area of necrotic tissue in the brain resulting from a blockage or narrowing in the arteries supplying blood and oxygen to the brain.
Identifier: DOID:3526
Synonyms: AIS; anterior choroidal artery infarction; arterial ischemic stroke; Cerebral infarct; cerebral infarctions; cerebral ischemic stroke
Parent terms: is a brain infarction
Child terms with annotated genes: autosomal recessive cerebral arteriopathy with subcortical infarcts and leukoencephalopathy 1 (1); autosomal recessive cerebral arteriopathy with subcortical infarcts and leukoencephalopathy 2 (1); middle cerebral artery infarction (205); Multi-Infarct Dementia (5)
Evidence codes: IEP expression pattern; IMP mutant phenotype; ISO sequence orthology

Genes annotated directly (98):
- A2m (alpha-2-macroglobulin): disease progression, ISO PMID:28266892
- Ace (angiotensin I converting enzyme): ISO PMID:11596779
- Adora1 (adenosine A1 receptor): ISO PMID:17067559
- Ager (advanced glycosylation end product-specific receptor): ISO PMID:23288172
- Agxt2 (alanine-glyoxylate aminotransferase 2): onset, ISO PMID:26984639
- Ahsp (alpha hemoglobin stabilizing protein): ISO PMID:29284304
- Alox5ap (arachidonate 5-lipoxygenase activating protein): ISO from ClinVar | susceptibility, ISO from OMIM
- Ang (angiogenin, ribonuclease, RNase A family, 5): severity, ISO PMID:17823536
- Anxa1 (annexin A1): treatment, ISO PMID:22617647
- Apoa5 (apolipoprotein A-V): ISO PMID:19107359
- Apob (apolipoprotein B): ISO PMID:2352345
- Apoe (apolipoprotein E): susceptibility, ISO PMID:17016617
- Ar (androgen receptor): ISO from ClinVar
- Bhmt (betaine-homocysteine methyltransferase): susceptibility, ISO PMID:20458436
- Brinp3 (bone morphogenetic protein/retinoic acid inducible neural specific 3): ISO PMID:26717922
- Cartpt (CART prepropeptide): ameliorates, ISO PMID:16971488
- Cbs (cystathionine beta-synthase): susceptibility, ISO PMID:20458436
- Ccl2 (C-C motif chemokine ligand 2): treatment, IEP PMID:29111308
- Ccl3 (C-C motif chemokine ligand 3): treatment, IEP PMID:29111308
- Ccr5 (C-C motif chemokine receptor 5): IEP PMID:23602964
- Cd36 (CD36 molecule): IMP PMID:22718544
- Ephx2 (epoxide hydrolase 2, cytoplasmic): ISO PMID:16306811
- F2 (coagulation factor II): ISO from OMIM; ISO from ClinVar PMID:14629473
- F5 (coagulation factor V): ISO from ClinVar PMID:11950065 | susceptibility, ISO from OMIM
- F7 (coagulation factor VII): ISO PMID:14733777 | treatment, ISO PMID:21998055
- Fbn1 (fibrillin 1): ISO from ClinVar PMID:10533071
- Folh1 (folate hydrolase 1): susceptibility, ISO PMID:20458436
- Gch1 (GTP cyclohydrolase 1): ISO PMID:21963893 | exacerbates, ISO PMID:21181356 | treatment, ISO PMID:16282548
- Gp6 (glycoprotein 6 platelet): ameliorates, IMP PMID:34237320
- Gpx3 (glutathione peroxidase 3): ISO PMID:17122425; ISO PMID:25126700 | susceptibility, ISO PMID:20946167
- Grin1 (glutamate receptor, ionotropic, NMDA1 (zeta 1)): severity, ISO PMID:23723305
- Gsn (gelsolin): severity, ISO PMID:21481565
- H19 (H19, imprinted maternally expressed transcript): IMP PMID:30778327 | ameliorates, IMP PMID:36453417 | disease progression, ISO PMID:36453417 | susceptibility, ISO PMID:28203482; ISO PMID:33541284
- H2-Eb1 (histocompatibility 2, class II antigen E beta): susceptibility, ISO PMID:24767290
- H2-M2 (histocompatibility 2, M region locus 2): susceptibility, ISO PMID:24767290
- H2-Q1 (histocompatibility 2, Q region locus 1): susceptibility, ISO PMID:24767290
- Hba-a1 (hemoglobin alpha, adult chain 1): ISO from CTD PMID:1634355
- Hif1a (hypoxia inducible factor 1, alpha subunit): severity, ISO PMID:34708885
- Hmgb1 (high mobility group box 1): ISO PMID:23288172
- Hmox1 (heme oxygenase 1): IMP PMID:23311871
- Hnf1a (HNF1 homeobox A): susceptibility, ISO PMID:28035729
- Icam1 (intercellular adhesion molecule 1): ISO PMID:20083630
- Ifnb1 (interferon beta 1, fibroblast): susceptibility, ISO PMID:31810024
- Il10 (interleukin 10): treatment, IEP PMID:29111308
- Il18 (interleukin 18): treatment, ISO PMID:20584315
- Il1b (interleukin 1 beta): treatment, IEP PMID:29111308
- Il6 (interleukin 6): treatment, IEP PMID:29111308
- Irf8 (interferon regulatory factor 8): exacerbates, IMP PMID:24528256
- Itga9 (integrin alpha 9): susceptibility, ISO PMID:21764681
- Itgam (integrin alpha M): ISO PMID:31355307
- Kalrn (kalirin, RhoGEF kinase): sexual dimorphism, ISO PMID:28706949 | susceptibility, ISO PMID:25917671
- Kcnn4 (potassium intermediate/small conductance calcium-activated channel, subfamily N, member 4): ameliorates, ISO PMID:29037241
- Lipg (lipase G, endothelial type): susceptibility, ISO PMID:17016617
- Lta (lymphotoxin A): ISO PMID:14593215
- Ltc4s (leukotriene C4 synthase): ISO PMID:19280718
- Map2 (microtubule-associated protein 2): ISO PMID:22444278
- Map3k5 (mitogen-activated protein kinase kinase kinase 5): treatment, ISO PMID:23968852
- Mir145a (microRNA 145a): ISO PMID:22370881 | ameliorates, IMP PMID:26722607
- Mir210 (microRNA 210): severity, ISO PMID:21622133; ISO PMID:34708885 | treatment, IMP PMID:29111308
- Mir21a (microRNA 21a): ISO PMID:20840605
- Mir223 (microRNA 223): treatment, ISO PMID:28469772
- Mir30a (microRNA 30a): treatment, ISO PMID:28469772
- Mir383 (microRNA 383): treatment, ISO PMID:28469772
- Mir494 (microRNA 494): disease progression, ISO PMID:32239566
- Mmp2 (matrix metallopeptidase 2): ISO from CTD PMID:16846501
- Mmp9 (matrix metallopeptidase 9): ISO from CTD PMID:16846501
- Mthfr (methylenetetrahydrofolate reductase): ISO PMID:10929044
- Mtr (5-methyltetrahydrofolate-homocysteine methyltransferase): susceptibility, ISO PMID:20458436
- Myrf (myelin regulatory factor): ISO PMID:36193932
- Ndufa13 (NADH:ubiquinone oxidoreductase subunit A13): ISO PMID:17523870
- Npy (neuropeptide Y): ISO from CTD PMID:11821007; ISO PMID:17123484
- Nr1h3 (nuclear receptor subfamily 1, group H, member 3): susceptibility, ISO PMID:21903943
- Ntrk2 (neurotrophic tyrosine kinase, receptor, type 2): ISO PMID:33209049
- Park7 (Parkinson disease (autosomal recessive, early onset) 7): IMP PMID:18003894 | treatment, ISO PMID:18003894
- Pdx1 (pancreatic and duodenal homeobox 1): ISO PMID:18506375
- Phactr1 (phosphatase and actin regulator 1): ISO PMID:23042660
- Pla2g7 (phospholipase A2, group VII (platelet-activating factor acetylhydrolase, plasma)): ISO PMID:18201705
- Plat (plasminogen activator, tissue): ISO from CTD PMID:1579960
- Plau (plasminogen activator, urokinase): ISO from CTD PMID:12133459
- Plaur (plasminogen activator, urokinase receptor): IMP PMID:20138161
- Pon1 (paraoxonase 1): susceptibility, ISO PMID:10729395
- Pon2 (paraoxonase 2): susceptibility, ISO PMID:20458436
- Proc (protein C): ISO from CTD PMID:33761690
- Pros1 (protein S (alpha)): ISO PMID:21172841
- Ptgis (prostaglandin I2 (prostacyclin) synthase): ISO PMID:11130769; ISO PMID:28478978 | exacerbates, ISO PMID:28108096 | treatment, ISO PMID:11997284
- Rbp4 (retinol binding protein 4, plasma): ISO PMID:19846170 | exacerbates, ISO PMID:30030781 | severity, ISO PMID:30038059
- Serpine1 (serine (or cysteine) peptidase inhibitor, clade E, member 1): treatment, ISO PMID:25702149
- Serping1 (serine (or cysteine) peptidase inhibitor, clade G, member 1): treatment, ISO PMID:10446335
- Sh2d1a (SH2 domain containing 1A): ISO from ClinVar PMID:10598819
- Slc6a1 (solute carrier family 6 (neurotransmitter transporter, GABA), member 1): ISO PMID:15349978
- Sos1 (SOS Ras/Rac guanine nucleotide exchange factor 1): ISO PMID:35041140
- Tbxas1 (thromboxane A synthase 1, platelet): susceptibility, ISO PMID:19403042
- Thbd (thrombomodulin): susceptibility, ISO PMID:15574195
- Tnf (tumor necrosis factor): ISO PMID:16173529 | treatment, IEP PMID:29111308
- Tnfrsf11b (tumor necrosis factor receptor superfamily, member 11b (osteoprotegerin)): disease progression, ISO PMID:19895657
- Tomm40 (translocase of outer mitochondrial membrane 40): ISO PMID:26171154
- Tyms (thymidylate synthase): susceptibility, ISO PMID:20458436
- Vim (vimentin): ISO PMID:18802758

Shown not to apply (1):
- Ifnb1 : no association, ISO PMID:16514094

Further genes annotated to more specific terms (180):
Abcc8 Ace2 Acvr1 Acvr2b Agt Aifm1 Ak1 Alb Alox5 Ap2b1 Apaf1 App Aqp4 Arc Atf3 Bad Bax Bcan Bcl2 Bdnf Becn1 Bnip3 Bnip3l C1qtnf6 C3
Calca Camk2a Casp3 Casp6 Casp9 Ccl7 Cd86 Cdk5 Cldn5 Creb1 Crh Crp Crtc1 Csf3 Cxcl10 Cxcl2 Cxcr2 Cxcr3 Cyp2e1 Dicer1 Dnmt1 Dnmt3a Dynll1 Edn1 Egr1
Egr2 Egr4 Eif2s1 Elane Eng Epcam Ephb2 Epn1 Epo Ercc6 F11 F12 Fadd Fgf2 Fgf21 Fos G6pdx Gabra6 Gap43 Gapdh Gdnf Ghrl Ghsr Glul Grin2a
Grin2b Grin3a Grin3b Grn Grpel1 Gsk3b Hamp Has2 Hdac2 Hdac4 Hdac5 Hdac9 Hp Hspa4 Hspd1 Htra1 Htra2 Hvcn1 Igf1 Ikbkb Il11 Il13 Il1rn Il2 Il22b
Il4 Il5 Il6ra Il6st Ina Inhba Ireb2 Irf4 Junb Lig3 Mag Mapk1 Mapk3 Mapt Mir107 Mir132 Mir140 Mir19a Mir29b-1 Mt3 Mtor Nae1 Nampt Ncam1 Nefh
Nefl Nefm Nfe2l2 Nfkbia Ngf Ngfr Nod2 Nos2 Notch3 Nox1 Nqo1 Nrg1 Ogg1 Parp1 Pawr Pdgfra Pdgfrb Pld1 Polb Prkcg Ptprz1 Rbfox3 Reln Rgma Rpl28
Runx1 S100a5 S100b Serpinf1 Serpinh1 Shh Sirt1 Slc12a2 Slc1a2 Slc2a1 Slc9a1 Slpi Smo Smox Snap91 Sod1 Sod2 Sphk2 Stat3 Tgfb1 Th Tlr2 Tlr4 Tnfaip6 Tnfrsf1a
Trem1 Upp1 Vegfa Xdh Xrcc1
